# Platelet-activating factor acetylhydrolase deficiency

Organism: Homo sapiens
Source: Human Phenotype Ontology gene annotations

Reduced level of platelet-activating factor acetylhydrolase.

Genes with this phenotype in their diseases (1):
- PLA2G7 (phospholipase A2 group VII): platelet-activating factor acetylhydrolase deficiency (OMIM:614278)

Identifier: HP:0040175
Parent terms: is a Abnormal circulating enzyme concentration or activity
